Relations of Homo sapiens TMEM161B in curated interaction databases, through Pathway Commons

TMEM161B interacts with APLNR (IntAct/BioGRID) [PMID 28514442, 33961781]; ATP13A3 (BioGRID) [PMID 33961781]; C5AR1 (BioGRID) [PMID 33961781]; CANX (BioGRID) [PMID 35271311]; CCR6 (BioGRID) [PMID 33961781]; CMTM5 (BioGRID) [PMID 33961781]; FPR1 (BioGRID) [PMID 33961781]; FPR2 (IntAct/BioGRID) [PMID 28514442, 33961781]; GAPDHS (BioGRID) [PMID 33961781]; GPR12 (BioGRID) [PMID 33961781]; GPR182 (BioGRID) [PMID 33961781]; HCST (BioGRID) [PMID 33961781]; IPPK (IntAct/BioGRID) [PMID 28514442, 33961781]; LPAR1 (IntAct/BioGRID) [PMID 28514442, 33961781]; MAGEA8 (BioGRID) [PMID 33961781]; NTSR1 (BioGRID) [PMID 33961781]; P2RY12 (IntAct/BioGRID) [PMID 26186194, 28514442, 33961781]; RIGI (BioGRID) [PMID 32513696]; SEC61B (BioGRID) [PMID 34079125]; SLC22A4 (BioGRID) [PMID 33961781]; TGOLN2 (BioGRID) [PMID 35696571]; TSPAN8 (BioGRID) [PMID 33961781]; TTYH1 (BioGRID) [PMID 33961781]; YIPF3 (IntAct/BioGRID) [PMID 28514442, 33961781].